Organism: Homo sapiens
Source: Harmonizome dataset HMDB Metabolites of Enzymes
Set type: metabolite
Association: protein-metabolite associations by manual literature curation
Measurement: association by literature curation

Genes (34):
- APOA1 (apolipoprotein A1)
- APOA4 (apolipoprotein A4)
- APOA5 (apolipoprotein A5)
- APOB (apolipoprotein B)
- APOC3 (apolipoprotein C3)
- APOE (apolipoprotein E)
- CD36 (CD36 molecule (CD36 blood group))
- CEL (carboxyl ester lipase)
- CES1 (carboxylesterase 1)
- CETP (cholesteryl ester transfer protein)
- CPT1A (carnitine palmitoyltransferase 1A)
- CPT1B (carnitine palmitoyltransferase 1B)
- CPT2 (carnitine palmitoyltransferase 2)
- DGAT1 (diacylglycerol O-acyltransferase 1)
- DGAT2 (diacylglycerol O-acyltransferase 2)
- LIPA (lipase A, lysosomal acid type)
- LIPC (lipase C, hepatic type)
- LIPE (lipase E, hormone sensitive type)
- LIPF (lipase F, gastric type)
- LIPG (lipase G, endothelial type)
- LPL (lipoprotein lipase)
- MGLL (monoglyceride lipase)
- MOGAT1 (monoacylglycerol O-acyltransferase 1)
- MOGAT2 (monoacylglycerol O-acyltransferase 2)
- MOGAT3 (monoacylglycerol O-acyltransferase 3)
- MTTP (microsomal triglyceride transfer protein)
- P4HB (prolyl 4-hydroxylase subunit beta)
- PLB1 (phospholipase B1)
- PNLIP (pancreatic lipase)
- PNLIPRP1 (pancreatic lipase related protein 1)
- PNLIPRP2 (pancreatic lipase related protein 2 (gene/pseudogene))
- PNPLA3 (patatin like domain 3, 1-acylglycerol-3-phosphate O-acyltransferase)
- PNPLA4 (patatin like domain 4, phospholipase and triacylglycerol lipase)
- SLC27A1 (solute carrier family 27 member 1)

Gene set: TG(14:1(9Z)/20:3n6/20:5(5Z,8Z,11Z,14Z,17Z))
Link: http://www.hmdb.ca/metabolites/HMDB48157
